RNA 2'-O-methyltransferase activity
Escherichia coli K-12, Gene Ontology annotations

Catalysis of the reaction: S-adenosyl-L-methionine + RNA = S-adenosyl-L-homocysteine + RNA containing 2'-O-methylribonucleotide.

Identifier: GO:0062105
Parent terms: is a O-methyltransferase activity; is a RNA methyltransferase activity
Child terms with annotated genes: rRNA (uridine-2'-O-ribose)-methyltransferase activity (1); rRNA (guanosine-2'-O-ribose)-methyltransferase activity (1); rRNA (cytosine-2'-O-ribose)-methyltransferase activity (2)
Aspect: molecular function
Evidence codes: IEA electronic annotation

Genes annotated directly (3):
- rlmB (23S rRNA 2'-O-ribose G2251 methyltransferase): enables, IEA
- rlmM (23S rRNA 2'-O-ribose C2498 methyltransferase): enables, IEA
- rsmI (16S rRNA 2'-O-ribose C1402 methyltransferase): enables, IEA

Further genes annotated to more specific terms (1):
rlmE
